# hsa-miR-3158-3p

Organism: Homo sapiens
Source: Harmonizome dataset TargetScan Predicted Conserved microRNA Targets
Set type: microRNA
Association: target gene-microRNA associations predicted using conserved miRNA seed sequences
Measurement: association by computational motif search

Genes (156):
C11ORF48, SFPQ, SCCPDH, RANBP17, GRPEL1, MS4A14, ZNF629, AMD1, ZNF544, IL2, HECW2, ZNF710, SOX5, TNFRSF25, TXNDC12, DLAT, WDFY3, OSBPL9, GPD2, NPR3, RIN3, TRMT10A, CAMKK1, FBXO21, COL4A3,
HECTD3, SNX27, NEDD4L, ST13, TMED7, BPIFC, GSPT1, ADGRA2, GDF11, PARM1, PRDM7, PRPH, BMPR1B, KCNQ5, JPH4, SLC23A2, RAD50, UBP1, FAM76B, ARX, AQP2, NBR1, PLP1, DIPK1A, ATPAF1,
GRM8, TNFSF13, TNFSF12-TNFSF13, USP37, APCDD1L, SAP18, TMEM150C, CALM2, CELF4, RNF144A, ZFAND5, FBXO11, TTC17, ZNF747, LSM12, HADHA, NRM, MAP3K9, SHC1, CTDSPL, NPAS3, DNAJB1, NAA15, ASPHD2, FYCO1,
GABPA, TANGO6, LPGAT1, CCND3, ERBB4, PRM2, TMEM33, DACH1, MED13L, LHX1, ANK3, TPP1, AHCYL1, ELF3, ALKBH1, DHDDS, PHC2, CDC42SE1, GFRA1, GATAD2B, FNDC5, MAPKBP1, FBXO46, SHISAL1, TPBGL,
L2HGDH, FOXP2, COX15, CACNA1I, PKNOX2, CELF3, LIMD2, IP6K1, HSPA13, ST8SIA2, FBXO27, TAMALIN, PHF24, FOXN3, HIPK2, MLEC, SMAD4, PEX19, INO80D, UBE2W, HPCAL4, SPTLC2, CELSR2, PKIA, GLIPR2,
PRKAG3, DLG4, SYNGR1, CYP46A1, RETREG2, SMARCD1, DENND11, PAPLN, NLGN2, RORA, NECTIN4, SPRY3, HIC2, DGKG, KCMF1, ZMIZ1, RAB3IL1, CCND2, ZC3H12C, TMEM63C, RLIM, NDOR1, ABHD2, GSK3B, WASF2,
TMEM151B, MREG, FOXP4, TEAD1, SLC36A1, ZNF704

Link: http://www.targetscan.org/cgi-bin/targetscan/vert_70/targetscan.cgi?mirg=hsa-miR-3158-3p
